Organism: Mus musculus
Source: miEAA, miRTarBase mature

microRNAs (1):
- mmu-miR-466g

microRNA set: Spesp1
